Disease: osteogenesis imperfecta type 21
Species: Drosophila melanogaster
Database: Alliance of Genome Resources disease annotations
Description: An osteogenesis imperfecta characterized by multiple fractures that often occur after minor trauma, disproportionate short stature, and scoliosis that has material basis in homozygous or compound heterozygous mutation in KDELR2 on chromosome 7p22.1.
Identifier: DOID:0112201
Synonyms: OI21; osteogenesis imperfecta type XXI
Parent terms: is a autosomal recessive disease; is a osteogenesis imperfecta
Evidence codes: IEA electronic annotation

Associated genes (1):
- KdelR (KDEL receptor): implicated via orthology, IEA based on KDELR2 (Hsa)
